# abnormal chorionic plate morphology

Organism: Mus musculus
Source: Mouse Genome Informatics, Mammalian Phenotype annotations of single-gene genotypes

any structural anomaly of the portion of the chorion from which chorionic villi develop that establish a connection with the endometrium, giving rise to the fetal portion of the mature placenta

Genes whose perturbation gives this phenotype (15):
- Enpp2 (ectonucleotide pyrophosphatase/phosphodiesterase 2): Enpp2<tm1.1Vart>/Enpp2<tm1.1Vart> PMID:20079728
- Gcm1 (glial cells missing homolog 1): Gcm1<tm1Jcc>/Gcm1<tm1Jcc> PMID:10888880
- Gjb3 (gap junction protein, beta 3): Gjb3<tm1Kwi>/Gjb3<tm1Kwi> PMID:11237463
- Pparg (peroxisome proliferator activated receptor gamma): Pparg<tm1Rev>/Pparg<tm1Rev> PMID:10549290
- Ccn1 (cellular communication network factor 1): Ccn1<tm1Lfl>/Ccn1<tm1Lfl> PMID:12446788
- Bcl9l (B cell CLL/lymphoma 9-like): Bcl9l<tm1Taki>/Bcl9l<tm1Taki> PMID:22109522
- Fosl1 (fos-like antigen 1): Fosl1<tm1Wag>/Fosl1<tm1Wag> PMID:11044407
- Elavl1 (ELAV like RNA binding protein 1): Elavl1<tm1.2Dkon>/Elavl1<tm1.2Dkon> PMID:19307312
- Commd1 (COMM domain containing 1): Commd1<tm1Bvds>/Commd1<tm1Bvds> PMID:17371845
- Spint1 (serine protease inhibitor, Kunitz type 1): Spint1<tm1Hk>/Spint1<tm1Hk> PMID:15964823
- Ss18 (SS18, subunit of BAF chromatin remodeling complex): Ss18<tm1Adg>/Ss18<tm1Adg> PMID:16926188
- Bcas3 (BCAS3 microtubule associated cell migration factor): Bcas3<tm1.1Msin>/Bcas3<tm1.1Msin> PMID:29618843
- Pnpla6 (patatin-like phospholipase domain containing 6): Pnpla6<tm1Mos>/Pnpla6<tm1Mos> PMID:14749382
- Arnt (aryl hydrocarbon receptor nuclear translocator): Arnt<tm1Mcs>/Arnt<tm1Mcs> PMID:11124810
- Notch2 (notch 2): Notch2<tm1Yha>/Notch2<tm1Yha> PMID:17359302

Identifier: MP:0004560
Parent terms: is a abnormal placenta morphology; is a abnormal chorion morphology
